# Arterial dissection

Organism: Homo sapiens
Source: Human Phenotype Ontology gene annotations

A separation (dissection) of the layers of an artery.

Genes with this phenotype in their diseases (14):
- C1R (complement C1r): Periodontal Ehlers-Danlos syndrome (ORPHA:75392, very rare)
- C1S (complement C1s): Periodontal Ehlers-Danlos syndrome (ORPHA:75392, very rare)
- COL1A1 (collagen type I alpha 1 chain): Classical Ehlers-Danlos syndrome (ORPHA:287, occasional)
- COL3A1 (collagen type III alpha 1 chain): Vascular Ehlers-Danlos syndrome (ORPHA:286, occasional)
- COL5A1 (collagen type V alpha 1 chain): Classical Ehlers-Danlos syndrome (ORPHA:287, occasional)
- COL5A2 (collagen type V alpha 2 chain): Classical Ehlers-Danlos syndrome (ORPHA:287, occasional)
- IPO8 (importin 8): Loeys-Dietz syndrome (ORPHA:60030, very frequent)
- PLOD1 (procollagen-lysine,2-oxoglutarate 5-dioxygenase 1): Kyphoscoliotic Ehlers-Danlos syndrome due to lysyl hydroxylase 1 deficiency (ORPHA:1900, occasional)
- SMAD2 (SMAD family member 2): Loeys-Dietz syndrome (ORPHA:60030, very frequent)
- SMAD3 (SMAD family member 3): Aneurysm-osteoarthritis syndrome (ORPHA:284984, frequent); Loeys-Dietz syndrome (ORPHA:60030, very frequent)
- TGFB2 (transforming growth factor beta 2): Loeys-Dietz syndrome (ORPHA:60030, very frequent)
- TGFB3 (transforming growth factor beta 3): Loeys-Dietz syndrome (ORPHA:60030, very frequent)
- TGFBR1 (transforming growth factor beta receptor 1): Loeys-Dietz syndrome (ORPHA:60030, very frequent)
- TGFBR2 (transforming growth factor beta receptor 2): Loeys-Dietz syndrome (ORPHA:60030, very frequent)

Genes in whose patients this phenotype was looked for and not seen (1):
- EMILIN1 (elastin microfibril interfacer 1): arterial tortuosity-bone fragility syndrome (OMIM:620908, 0/6)

Identifier: HP:0005294
Parent terms: is a Abnormal systemic arterial morphology
